Organism: Homo sapiens
Source: miEAA, miRWalk Pathways mature

microRNAs (121):
hsa-let-7a-5p hsa-let-7b-5p hsa-let-7c-5p hsa-let-7d-5p hsa-let-7f-5p hsa-let-7g-5p hsa-let-7i-5p hsa-miR-1-3p hsa-miR-100-5p hsa-miR-101-3p hsa-miR-106b-5p hsa-miR-10a-5p hsa-miR-10b-5p hsa-miR-122-5p hsa-miR-124-3p hsa-miR-125a-5p hsa-miR-125b-5p hsa-miR-126-3p hsa-miR-128-3p hsa-miR-1296-5p hsa-miR-133a-3p hsa-miR-140-3p hsa-miR-141-3p hsa-miR-142-3p hsa-miR-143-3p
hsa-miR-145-5p hsa-miR-146b-5p hsa-miR-148b-3p hsa-miR-149-3p hsa-miR-149-5p hsa-miR-155-5p hsa-miR-15a-5p hsa-miR-15b-5p hsa-miR-16-5p hsa-miR-17-3p hsa-miR-17-5p hsa-miR-181a-5p hsa-miR-181c-5p hsa-miR-181d-5p hsa-miR-184 hsa-miR-185-5p hsa-miR-186-5p hsa-miR-18a-3p hsa-miR-1914-3p hsa-miR-192-5p hsa-miR-193b-3p hsa-miR-194-5p hsa-miR-199a-3p hsa-miR-19a-3p hsa-miR-200a-3p
hsa-miR-203a-3p hsa-miR-205-5p hsa-miR-20a-5p hsa-miR-21-5p hsa-miR-214-3p hsa-miR-215-5p hsa-miR-217-5p hsa-miR-221-3p hsa-miR-222-3p hsa-miR-23b-3p hsa-miR-24-2-5p hsa-miR-24-3p hsa-miR-25-3p hsa-miR-26b-5p hsa-miR-27b-3p hsa-miR-28-5p hsa-miR-296-3p hsa-miR-29a-3p hsa-miR-29b-3p hsa-miR-29c-3p hsa-miR-302a-3p hsa-miR-302b-3p hsa-miR-302c-3p hsa-miR-302d-3p hsa-miR-30a-5p
hsa-miR-30c-2-3p hsa-miR-30c-5p hsa-miR-31-5p hsa-miR-320a-3p hsa-miR-320b hsa-miR-331-3p hsa-miR-335-5p hsa-miR-338-3p hsa-miR-33a-5p hsa-miR-342-3p hsa-miR-346 hsa-miR-34a-5p hsa-miR-375-3p hsa-miR-376a-3p hsa-miR-378a-3p hsa-miR-421 hsa-miR-423-3p hsa-miR-424-5p hsa-miR-425-5p hsa-miR-433-3p hsa-miR-449c-5p hsa-miR-451a hsa-miR-454-5p hsa-miR-483-5p hsa-miR-484
hsa-miR-497-5p hsa-miR-505-3p hsa-miR-519d-3p hsa-miR-615-3p hsa-miR-622 hsa-miR-652-3p hsa-miR-7-5p hsa-miR-708-5p hsa-miR-744-3p hsa-miR-744-5p hsa-miR-766-3p hsa-miR-769-5p hsa-miR-877-3p hsa-miR-877-5p hsa-miR-92a-3p hsa-miR-92b-3p hsa-miR-93-3p hsa-miR-93-5p hsa-miR-96-5p hsa-miR-98-5p hsa-miR-99b-3p

microRNA set: hsa04664 Fc epsilon RI signaling pathway
